# Corpus callosum dysgenesis X-linked recessive

Organism: Homo sapiens
Source: Enrichr library Rare Diseases AutoRIF ARCHS4 Predictions
Set type: genes associated with a disease
Resource: https://amp.pharm.mssm.edu/geneshot/

Genes (200):
ABI2, ACTG1, AFAP1, AFDN, AGAP1, AKT3, ANK2, ANKRD11, ANKRD52, ARHGAP21, ARHGAP33, ARHGAP35, ASXL1, ATAT1, ATCAY, CADM1, CAMSAP1, CAND1, CAPRIN1, CASK, CCDC112, CCDC88A, CDH24, CDK5R1, CELF3,
CELF5, CELSR3, CEP170, CEP250, CHD4, CKAP5, CLASP1, CLASP2, COL27A1, CRACD, CRMP1, CSNK1E, CSRNP3, CTNNA2, DBN1, DCAF7, DCC, DCHS1, DCTN1, DNAAF9, DPYSL2, DPYSL3, DPYSL4, DPYSL5, DYNC1H1,
DYNC1I2, EFR3B, EIF4G2, ELAVL2, ELAVL3, ELAVL4, ENO2, FGF23, FKBP10, FNBP1L, GAP43, GDAP1L1, GDF11, GMFB, GPC2, GPRIN1, GRIA2, GSE1, GSK3B, HECTD4, HERC2, HSDL1, HUWE1, IGF2BP2, INA,
IQGAP3, ISLR2, ITSN1, JAKMIP2, KALRN, KDM5B, KIAA0408, KIAA1549, KIDINS220, KIF1B, KIF21A, KIF3C, KIF5C, KLC1, KLF7, LHX2, LRCH2, LSS, MAGED4B, MAP1B, MAP2, MAP4K4, MAP6, MAPK8, MAPT,
MARCKSL1, MATCAP1, MATR3, MEX3A, MLLT11, MN1, MSANTD3-TMEFF1, MTCL2, MTCL3, MYT1, NACAD, NAV1, NCAM1, NCOA6, NEDD4L, NETO2, NFASC, NINL, NLGN2, NMNAT2, NOMO1, NOVA1, NOVA2, NREP, NRXN1,
NSD2, NSG1, NSG2, OCRL, PAFAH1B1, PAK3, PAK5, PANK3, PCBP4, PGAP1, PHF21B, PLCG1, PLXNA1, PLXNA3, PLXNA4, PODXL2, POU3F2, POU3F3, PPFIA2, PRRC2B, PTPRD, PTPRS, RALGAPA1, RBFOX2, REEP1,
RNF182, ROBO1, ROBO2, RP3-403A15.5, RTN1, RUFY2, RUFY3, SACS, SCN3A, SEMA4G, SEPTIN3, SERPINA5, SESTD1, SEZ6L2, SH3BP4, SLC44A5, SMARCA4, SMARCC2, SOX11, SPAG9, SPTAN1, SQLE, SREBF2, ST8SIA2, STMN1,
STMN2, STMN4, SUGP2, TAGLN3, TCAF1, TENM4, TMEM181, TMEM35A, TNKS, TRIO, TTC3, TUBB, TUBB2A, TUBB2B, TUBB3, UBA1, UGGT1, USP22, VAT1, VAV2, XPR1, YLPM1, ZFHX4, ZFTA, ZNF704
